Transcription factor: TWIST1 (twist family bHLH transcription factor 1)
Species: Homo sapiens
Database: ChEA3, GTEx co-expression library
Content: the 300 genes whose expression follows the factor's most closely across GTEx samples

Co-expressed genes (300):
TWIST2, CD109, TRAM2, PCDH18, MMP14, LOX, COL6A3, GPX8, DKK1, ULBP3, LINC01117, OR7E12P, AGAP2-AS1, SNAI2, CTHRC1, PCOLCE, LINC00619, STEAP1, HTR7P1, FBN1, RCN1, MME, FRMD6, RECK, MYOF,
EXT2, FAP, TSSC2, PRR16, LINC02454, VGLL3, ADM, LINC01204, COL5A2, ADAMTS2, DIRC1, CCBE1, PCDHGA11, RPSAP52, IGF2BP2, PCDHGB4, SEPTIN11, COL1A2, LINC00517, LOXL2, LINC01960, FKBP10, RCN3, RFX8, CLEC11A,
IKBIP, DSEL, DSE, STEAP1B, PAPPA, OLFML3, CTSK, CLMP, ANXA5, KIRREL1, HOXC8, NT5E, PXDN, GAS6-DT, CALU, ANXA2, HOXC6, BRIX1, LINC01426, CCDC80, HOXC-AS3, LAMC1, YIPF5, INSYN2B, KDELR3,
FSTL1, GPR176, TPM4, POGLUT2, FKBP9, EVA1B, ADAM9, GNB4, KCNK2, EIF2AK4, ABL2, TAF1B, HMGA2, VASN, ADAMTS5, LINC01111, MIR199A2, TRAM1, PTGES, SHC1, WNT5A, LINC00941, BICC1, ACBD3, ADAMTS12,
ADAM12, SIM1, SRGAP1, LGALS1, MYOSLID, LINC00968, BCL2L2-PABPN1, CD276, ACKR4, SBF2, LNCTAM34A, ASCC3, AZI2, EDA2R, LINC00960, CMKLR2, REV3L, LINC00525, TMEM119, FN1, LAMC1-AS1, LINC01787, COL1A1, AXL, LINC00519,
PRRX2, HS3ST3A1, ULBP1, MFAP2, SNAPC1, XG, ADAMTSL1, SPIN2A, PRKD1, LNCOG, LINC01465, PLOD2, MXRA8, LRP1, EMC1, ADAMTS6, PCDHGA10, LINC02015, HOXC-AS2, ITPRIPL2, DCBLD2, MRC2, FGF5, OR1Q1, DAB2,
FZD6, SLC1A5, CHST14, CLMAT3, FOXD1, UTP25, SRPX, HOXC11, PGRMC2, LINC02104, GREM1, FAF2, P3H1, CITED2, SAR1A, CD248, IGF2BP3, GOPC, GDF5, CSF1, IFNE, LINC00595, MMP2, SVEP1, FKBP14,
SLC38A2, ARSJ, YY2, C8orf48, CYP7B1, DTWD1, MAML2, PLOD3, HAS2, CDK4, PSMD5, LAMA4, PCDHGA12, RAI14, TNPO1, XPC, CDK15, STC2, NECTIN3, ADGRA2, PSG1, TMTC3, RECQL, ALDH1L2, CHML,
PALM2AKAP2, DNM3OS, GARS1, NCK1, MIR4527HG, GNG12, NOTCH2, FBN2, COL12A1, CYP19A1, C6orf120, CRIM1, EEA1, LINC01119, LINC02257, LINC00840, POFUT1, CKAP4, ASPH, PCDHGA7, ACVR1, PLOD1, ZNHIT6, PRRX1, LINC00601,
TMX3, HIF1A, PSG5, MIR221, WASHC5, GTF2H3, PWP1, SWINGN, FAM156B, AMOTL2, MED1, LINC01956, PTX3, SSB, HEATR1, ASAP1, ELK3, PTGFR, LYRM4-AS1, TNPO1-DT, LINC00630, RAB13, CPM, ITGB1, GTF2H1,
CAV1, RRAGC, XPOT, RUNX2, EPS8, RAET1E-AS1, VEGFC, CCN4, ITGBL1, TIGD6, TGFBI, LINC01775, ZZZ3, TMEM43, COL6A2, MPP4, HYCC1, KLHL9, SHOX2, RASAL2-AS1, TMEM50A, LINC00607, NRP1, TAF2, ANKRD28,
UBE2Z, FCF1, LINC01085, PRRC1, OR1J4, SLC35B2, TNFRSF10D, RRAS2, SPRY4-AS1, CTTNBP2NL, DCBLD1, FKBP7, PRKDC, FKTN, EVC2, HOXC4, OPN3, NID2, GNAS-AS1, EHD2, DOCK7, LMNA, APPL2, SLC66A1LP, XXYLT1
